Organism: Canis lupus familiaris
Source: Gene Ontology annotations
Aspect: biological process
Evidence codes: IBA biological aspect of ancestor; IEA electronic annotation

Genes annotated directly (3):
- GNLY (granulysin): involved in, IBA; IEA
- LOC119877130 (antimicrobial peptide NK-lysin-like): involved in, IBA; IEA
- A0A8I3P4D6: involved in, IBA

Genes annotated directly: involved in, IEA (10):
- C7 (complement C7)
- C8A (complement C8 alpha chain)
- C8B (complement C8 beta chain)
- C8G (complement C8 gamma chain)
- C9 (complement C9)
- CCL13 (chemokine (C-C motif) ligand 13)
- CST11 (cystatin 11)
- DEFB128 (defensin beta 128)
- LTF (lactotransferrin)
- PGLYRP1 (peptidoglycan recognition protein 1)

Further genes annotated to more specific terms (6):
- PCYOX1L (prenylcysteine oxidase 1 like)
- F2 (coagulation factor II, thrombin)
- DAO (D-amino acid oxidase)
- MPO (myeloperoxidase)
- GBP1 (guanylate binding protein 1)
- TREM1 (triggering receptor expressed on myeloid cells 1)

GO term: killing of cells of another organism
Any process in an organism that results in the killing of cells of another organism, including in some cases the death of the other organism. Killing here refers to the induction of death in one cell by another cell, not cell-autonomous death due to internal or other environmental conditions.
Identifier: GO:0031640
Synonyms: killing of cells of other organism
Parent terms: is a cell killing; is a disruption of cell in another organism
Child terms with annotated genes: cytolysis in another organism (1); neutrophil-mediated killing of symbiont cell (5)
